GO term: proteasome accessory complex
Species: Mus musculus
Database: Gene Ontology annotations
Description: A protein complex, that caps one or both ends of the proteasome core complex and regulates entry into, or exit from, the proteasome core complex.
Identifier: GO:0022624
Parent terms: is a protein-containing complex; part of proteasome complex; part of intracellular anatomical structure
Child terms with annotated genes: proteasome regulatory particle (23); proteasome activator complex (3)
Aspect: cellular component
Evidence codes: IDA direct assay; IEA electronic annotation; ISO sequence orthology

Genes annotated directly (18):
- Psmc1 (protease (prosome, macropain) 26S subunit, ATPase 1): part of, IDA PMID:16857966; IEA
- Psmc2 (proteasome (prosome, macropain) 26S subunit, ATPase 2): part of, IDA PMID:16857966; IEA
- Psmc3 (proteasome (prosome, macropain) 26S subunit, ATPase 3): part of, IDA PMID:16857966
- Psmc4 (proteasome (prosome, macropain) 26S subunit, ATPase, 4): part of, IDA PMID:16857966; IEA
- Psmc5 (protease (prosome, macropain) 26S subunit, ATPase 5): part of, IDA PMID:16857966; IEA
- Psmc6 (proteasome (prosome, macropain) 26S subunit, ATPase, 6): part of, IDA PMID:16857966; IEA
- Psmd1 (proteasome (prosome, macropain) 26S subunit, non-ATPase, 1): part of, IDA PMID:16857966; IEA
- Psmd11 (proteasome (prosome, macropain) 26S subunit, non-ATPase, 11): part of, IDA PMID:16857966; IEA; ISO
- Psmd12 (proteasome (prosome, macropain) 26S subunit, non-ATPase, 12): part of, IDA PMID:16857966; IEA
- Psmd13 (proteasome (prosome, macropain) 26S subunit, non-ATPase, 13): part of, IDA PMID:16857966
- Psmd14 (proteasome (prosome, macropain) 26S subunit, non-ATPase, 14): part of, IDA PMID:16857966; IEA
- Psmd2 (proteasome (prosome, macropain) 26S subunit, non-ATPase, 2): part of, IDA PMID:16857966; IEA
- Psmd3 (proteasome (prosome, macropain) 26S subunit, non-ATPase, 3): part of, IDA PMID:16857966; IEA
- Psmd4 (proteasome (prosome, macropain) 26S subunit, non-ATPase, 4): part of, IDA PMID:16857966
- Psmd5 (proteasome (prosome, macropain) 26S subunit, non-ATPase, 5): part of, IDA PMID:16857966
- Psmd6 (proteasome (prosome, macropain) 26S subunit, non-ATPase, 6): part of, IDA PMID:16857966; IEA
- Psmd7 (proteasome (prosome, macropain) 26S subunit, non-ATPase, 7): part of, IEA
- Psmd8 (proteasome (prosome, macropain) 26S subunit, non-ATPase, 8): part of, IDA PMID:16857966; IEA

Further genes annotated to more specific terms (8):
Adrm1 Psmd9 Sem1 Psme2 Psme1 Adrm1b Psme3 Psmd10
